Organism: Bos taurus
Source: Gene Ontology annotations
Aspect: cellular component
Evidence codes: IBA biological aspect of ancestor; IEA electronic annotation

Genes annotated directly (1):
- MCCC2: part of, IBA; IEA

GO term: methylcrotonoyl-CoA carboxylase complex
A protein complex capable of methylcrotonoyl-CoA carboxylase activity. In mammals, it is a mitochondrial complex comprising a dodecamer of 6 alpha and 6 beta subunits: MCCC-alpha has a covalently bound biotin essential for the ATP-dependent carboxylation; MCCC-beta possesses carboxyltransferase activity which presumably is essential for binding to 3-methylcrotonyl-CoA.
Identifier: GO:1905202
Parent terms: is a catalytic complex
